# dantrolene

Organism: Homo sapiens
Source: DSigDB
Evidence: PubChem bioassay activity

Targets (1):
- MAPT (microtubule associated protein tau): Potency 10.0 uM; Potency 14.1254 uM
